RCC2 (Homo sapiens): relations recorded in curated interaction databases

RCC2 interacts with AAR2 (BioGRID) [PMID 28515276]; ACLY (BioGRID) [PMID 35831314]; ACOT7 (BioGRID) [PMID 22863883]; ACTC1 (BioGRID) [PMID 30890647]; AHCY (BioGRID) [PMID 24981860, 35831314]; AIM2 (IntAct/BioGRID) [PMID 25665578]; AR (BioGRID) [PMID 28611094]; ARF6 (IntAct) [PMID 17353931]; ASH2L (BioGRID) [PMID 31076518]; ASXL1 (BioGRID) [PMID 36180891]; ASXL2 (BioGRID) [PMID 36180891]; ASXL3 (BioGRID) [PMID 36180891]; ATG5 (IntAct) [PMID 17353931]; AURKB (BioGRID) [PMID 15249581]; BAP1 (BioGRID) [PMID 35446349]; BGLT3 (BioGRID) [PMID 32347575]; BIRC3 (BioGRID) [PMID 30948266]; BMI1 (IntAct/BioGRID) [PMID 34316702]; BRD4 (BioGRID) [PMID 31239290]; BRD7 (BioGRID) [PMID 30940648]; BUD31 (BioGRID) [PMID 26344197]; CAPZB (BioGRID) [PMID 35271311, 35831314]; CARM1 (BioGRID) [PMID 35831314]; CCDC8 (BioGRID) [PMID 24711643]; CCNF (BioGRID) [PMID 36114006].
RCC2 interacts with CCT2 (BioGRID) [PMID 35831314]; CCT3 (BioGRID) [PMID 35831314]; CCT6A (BioGRID) [PMID 35831314]; CCT7 (BioGRID) [PMID 35831314]; CDC42 (BioGRID) [PMID 25074804]; CDCA8 (BioGRID) [PMID 15249581]; CDK2 (BioGRID) [PMID 21319273]; CFTR (IntAct) [PMID 29924966]; CHMP4B (BioGRID) [PMID 31586073]; CIC (BioGRID) [PMID 29844126]; COP1 (BioGRID) [PMID 37689310]; COPS5 (BioGRID) [PMID 31950832]; COQ2 (IntAct/BioGRID) [PMID 29128334]; CORO1C (BioGRID) [PMID 25074804]; CSNK2A1 (BioGRID) [PMID 36736316]; CSNK2A2 (BioGRID) [PMID 36736316]; CSNK2A3 (BioGRID) [PMID 36736316]; CTBP1 (BioGRID) [PMID 36688959]; CUL4B (BioGRID) [PMID 28225217]; CUL7 (BioGRID) [PMID 24711643]; CYTOR (BioGRID) [PMID 33282727]; DCAF4 (BioGRID) [PMID 37689310]; DDA1 (BioGRID) [PMID 37689310]; DDRGK1 (BioGRID) [PMID 32807901]; DEF6 (IntAct/BioGRID) [PMID 28514442].
RCC2 interacts with DHX15 (BioGRID) [PMID 35831314]; DIPK2A (IntAct) [PMID 29666759]; DOCK11 (BioGRID) [PMID 25074804]; DUSP29 (BioGRID) [PMID 28675297]; DYNC1H1 (BioGRID) [PMID 35831314]; DYNC1LI1 (BioGRID) [PMID 35831314]; ECT2 (BioGRID) [PMID 31586073]; EEF1A1 (BioGRID) [PMID 35831314]; EFTUD2 (BioGRID) [PMID 28515276]; EGFR (BioGRID) [PMID 28065597]; EIF2D (BioGRID) [PMID 26344197]; EIF4A1 (BioGRID) [PMID 35831314]; EIF4B (BioGRID) [PMID 35831314]; EIF6 (IntAct) [PMID 17353931]; ELAVL1 (BioGRID) [PMID 19322201]; EMC4 (BioGRID) [PMID 27342126]; EP300 (BioGRID) [PMID 30110629, 33742100]; ERG (BioGRID) [PMID 24591637]; ESR1 (IntAct/BioGRID) [PMID 31527615]; ESR2 (BioGRID) [PMID 29509190]; ETV3 (IntAct/BioGRID) [PMID 35140242]; FAF1 (BioGRID) [PMID 28443643]; FN1 (IntAct/BioGRID) [PMID 19738201]; FOXC1 (BioGRID) [PMID 34551306]; FTSJ1 (IntAct) [PMID 17353931].
RCC2 interacts with FZR1 (BioGRID) [PMID 33306668]; G3BP1 (BioGRID) [PMID 26777405]; GABARAPL1 (IntAct) [PMID 20562859]; GARS1 (BioGRID) [PMID 35831314]; GDI1 (BioGRID) [PMID 22863883]; GEMIN5 (BioGRID) [PMID 35831314]; GRB2 (IntAct) [PMID 12577067]; GSK3B (BioGRID) [PMID 30711629]; H2BC10 (IntAct/BioGRID) [PMID 25281560]; H2BC4 (IntAct/BioGRID) [PMID 25281560]; H2BC6 (IntAct/BioGRID) [PMID 25281560]; H2BC7 (IntAct/BioGRID) [PMID 25281560]; H2BC8 (IntAct/BioGRID) [PMID 25281560]; H3C1 (IntAct/BioGRID) [PMID 29568061]; H3C10 (IntAct/BioGRID) [PMID 29568061]; H3C11 (IntAct/BioGRID) [PMID 29568061]; H3C12 (IntAct/BioGRID) [PMID 29568061]; H3C2 (IntAct/BioGRID) [PMID 29568061]; H3C3 (IntAct/BioGRID) [PMID 29568061]; H3C4 (IntAct/BioGRID) [PMID 29568061]; H3C6 (IntAct/BioGRID) [PMID 29568061]; H3C7 (IntAct/BioGRID) [PMID 29568061]; H3C8 (IntAct/BioGRID) [PMID 29568061]; H4C1 (BioGRID) [PMID 30804502]; H4C11 (BioGRID) [PMID 30804502].
RCC2 interacts with H4C12 (BioGRID) [PMID 30804502]; H4C13 (BioGRID) [PMID 30804502]; H4C14 (BioGRID) [PMID 30804502]; H4C15 (BioGRID) [PMID 30804502]; H4C16 (BioGRID) [PMID 30804502]; H4C2 (BioGRID) [PMID 30804502]; H4C3 (BioGRID) [PMID 30804502]; H4C4 (BioGRID) [PMID 30804502]; H4C5 (BioGRID) [PMID 30804502]; H4C6 (BioGRID) [PMID 30804502]; H4C8 (BioGRID) [PMID 30804502]; H4C9 (BioGRID) [PMID 30804502]; HDAC4 (BioGRID) [PMID 27684187]; HDAC6 (BioGRID) [PMID 35676659]; HDGF (IntAct/BioGRID) [PMID 21907836]; HLA-B (IntAct) [PMID 17353931]; HNRNPH1 (BioGRID) [PMID 26760575]; HNRNPM (BioGRID) [PMID 22939629]; HSPA1A (BioGRID) [PMID 32687490]; HSPA1B (BioGRID) [PMID 32687490]; HSPA7 (BioGRID) [PMID 32687490]; HTATIP2 (BioGRID) [PMID 35831314]; HTRA4 (IntAct/BioGRID) [PMID 31470122]; IFI16 (IntAct/BioGRID) [PMID 25665578]; IMPDH2 (BioGRID) [PMID 35831314].
RCC2 interacts with INTS14 (IntAct/BioGRID) [PMID 26496610]; IQGAP1 (BioGRID) [PMID 25074804]; JUN (IntAct) [PMID 25609649]; KAT6A (BioGRID) [PMID 36180891]; KCMF1 (BioGRID) [PMID 29511261]; KPNA5 (IntAct) [PMID 25158218]; LGALS9 (BioGRID) [PMID 31995728]; LIN28A (IntAct) [PMID 34816099]; LLGL2 (BioGRID) [PMID 35831314]; LRRK2 (IntAct) [PMID 31046837]; MAP1LC3A (IntAct) [PMID 20562859]; MAP4K2 (BioGRID) [PMID 32640226]; MAPT (IntAct) [PMID 26269332]; MARS1 (BioGRID) [PMID 26344197]; MBD5 (BioGRID) [PMID 36180891]; MBD6 (BioGRID) [PMID 36180891]; MCM2 (BioGRID) [PMID 25963833]; MINK1 (BioGRID) [PMID 32640226]; MSN (BioGRID) [PMID 35831314]; MYC (BioGRID) [PMID 35013218]; MYCN (BioGRID) [PMID 35013218]; MYLK4 (IntAct/BioGRID) [PMID 32707033]; NAA40 (BioGRID) [PMID 33916271]; NCF1 (IntAct/BioGRID) [PMID 30833792]; NCSTN (BioGRID) [PMID 22939629].
RCC2 interacts with NDN (IntAct/BioGRID) [PMID 32529326]; NF2 (BioGRID) [PMID 26549023]; NTRK1 (BioGRID) [PMID 25921289]; NUMA1 (BioGRID) [PMID 35831314]; NUP43 (BioGRID) [PMID 37689310]; NUPR1 (BioGRID) [PMID 32780723]; OBSL1 (BioGRID) [PMID 24711643]; OTUB1 (IntAct/BioGRID) [PMID 26752685]; OTUB2 (BioGRID) [PMID 30662561]; PABPC1 (BioGRID) [PMID 35831314]; PAGE4 (BioGRID) [PMID 32698014]; PAK1IP1 (BioGRID) [PMID 25074804]; PAK4 (IntAct/BioGRID) [PMID 25074804, 29100370]; PDHB (BioGRID) [PMID 35831314]; PHF8 (IntAct/BioGRID) [PMID 26496610]; PIH1D1 (BioGRID) [PMID 28515276]; PLEKHA4 (BioGRID) [PMID 31091453]; PREP (BioGRID) [PMID 35831314]; PRKAB1 (IntAct) [PMID 17353931]; PRKN (BioGRID) [PMID 35256949, 35509820]; PRPF40A (BioGRID) [PMID 16055720]; PRPF8 (BioGRID) [PMID 28515276]; PSMA4 (BioGRID) [PMID 35831314]; PSMB5 (BioGRID) [PMID 35831314]; PSMB6 (BioGRID) [PMID 35831314].
RCC2 interacts with PSMC6 (BioGRID) [PMID 26344197]; PSMD12 (BioGRID) [PMID 35831314]; PSME1 (BioGRID) [PMID 35831314]; PSME3 (BioGRID) [PMID 29934401]; PTEN (BioGRID) [PMID 26561776]; RAB25 (BioGRID) [PMID 37232246]; RAB4A (BioGRID) [PMID 37232246]; RAC1 (BioGRID/HPRD) [PMID 12919680, 25074804]; RACGAP1 (BioGRID) [PMID 25074804]; RAD18 (BioGRID) [PMID 31076518]; RAD50 (BioGRID) [PMID 35831314]; RC3H1 (BioGRID) [PMID 26170170]; RCC1 (BioGRID) [PMID 24981860]; RECQL4 (BioGRID) [PMID 29229926]; RIN3 (BioGRID) [PMID 32552912]; RIOK1 (BioGRID) [PMID 21081503]; RIPK4 (IntAct/BioGRID) [PMID 32707033]; RNF113A (BioGRID) [PMID 35819319]; RPS6KB1 (BioGRID) [PMID 35831314]; RRP1B (IntAct) [PMID 20926688]; SEC23IP (BioGRID) [PMID 35831314]; SERBP1 (BioGRID) [PMID 28695742]; SH2D3C (IntAct/BioGRID) [PMID 31980649]; SIRT7 (BioGRID) [PMID 22586326]; SNCA (BioGRID) [PMID 36634849].
RCC2 interacts with SNRNP40 (BioGRID) [PMID 37689310]; SNRNP70 (BioGRID) [PMID 29802200]; SNRPD1 (BioGRID) [PMID 26344197]; SNRPD3 (BioGRID) [PMID 26344197]; SRSF5 (BioGRID) [PMID 22939629]; STAU1 (BioGRID) [PMID 30948266]; STIP1 (BioGRID) [PMID 33239621]; TACC2 (BioGRID) [PMID 35831314]; TIFAB (IntAct) [PMID 32101751]; TNF (BioGRID) [PMID 27545878]; TNFAIP3 (IntAct/BioGRID) [PMID 30561431]; TNIK (IntAct) [PMID 17353931]; TP53 (BioGRID) [PMID 32807901]; TRADD (IntAct/BioGRID) [PMID 30561431]; TRAF6 (IntAct) [PMID 17353931]; TRIM25 (BioGRID) [PMID 29117863]; TRIM28 (BioGRID) [PMID 35831314]; TRIM31 (BioGRID) [PMID 34650049]; TRIM67 (BioGRID) [PMID 36215168]; TSNAX (BioGRID) [PMID 35831314]; U2AF2 (BioGRID) [PMID 24981860]; UBE2O (BioGRID) [PMID 36273042]; UFL1 (BioGRID) [PMID 32807901]; USP11 (BioGRID) [PMID 36490346]; USP7 (BioGRID) [PMID 36243803].
RCC2 interacts with VCAM1 (IntAct) [PMID 22623428]; VCL (BioGRID) [PMID 35271311]; VHL (IntAct) [PMID 17353931]; VIM (BioGRID) [PMID 22939629]; WARS1 (BioGRID) [PMID 35831314]; WDR5 (BioGRID) [PMID 33022573]; WDR76 (BioGRID) [PMID 31353912]; WWP2 (BioGRID) [PMID 31048545]; ZBTB38 (BioGRID) [PMID 29490077]; ZC3H18 (BioGRID) [PMID 29298432]; ZDHHC5 (IntAct) [PMID 31402609]; ZRANB1 (BioGRID) [PMID 35944360].